Set: phasmid morphology variant WBPhenotype:0000257
Species: Caenorhabditis elegans
Database: WormEnrichr library Phenotypes WormBase 2018
Set type: genes associated with a phenotype

Genes (11):
arl-13, che-14, che-3, dyf-13, ham-1, lin-17, moag-4, pop-1, tlp-1, Y48G8AL.15, Y65B4BL.6
